Phenotype: Respiratory insufficiency
Species: Homo sapiens
Database: Human Phenotype Ontology gene annotations
Identifier: HP:0002093
Synonyms: Respiratory impairment
Parent terms: is a Abnormal respiratory system physiology
Child terms with annotated genes: Neonatal respiratory distress (180); Respiratory insufficiency due to muscle weakness (107); Respiratory failure (272); Intercostal muscle weakness (11); Respiratory failure requiring assisted ventilation (43); Respiratory arrest (22); Respiratory insufficiency due to defective ciliary clearance (10)
Further genes annotated only to more specific terms: 358

Genes with this phenotype in their diseases (345):
- AAAS (aladin WD repeat nucleoporin): Triple A syndrome (ORPHA:869, occasional)
- ABCA12: Harlequin ichthyosis (ORPHA:457, occasional)
- ACE (angiotensin I converting enzyme): renal tubular dysgenesis of genetic origin (OMIM:267430)
- ACOX1 (acyl-CoA oxidase 1): Peroxisomal acyl-CoA oxidase deficiency (ORPHA:2971, frequent)
- ACTA1: congenital myopathy 2B (OMIM:620265, 2/2); Typical nemaline myopathy (ORPHA:171436, frequent); congenital myopathy 2a, typical, autosomal dominant (OMIM:161800); 1 more
- ACTN2: myopathy, congenital, with structured cores and z-line abnormalities (OMIM:618654)
- ACVR1: fibrodysplasia ossificans progressiva (OMIM:135100); Fibrodysplasia ossificans progressiva (ORPHA:337, frequent)
- ADAMTS3: Hennekam syndrome (ORPHA:2136, occasional)
- ADAMTSL2: Geleophysic dysplasia (ORPHA:2623, occasional)
- ADPRS: neurodegeneration, childhood-onset, stress-induced, with variable ataxia and seizures (OMIM:618170, 6/12)
- AGGF1 (angiogenic factor with G-patch and FHA domains 1): Capillary-lymphatic-venous malformation with segmental distribution (ORPHA:90308, occasional)
- AGK: Sengers syndrome (OMIM:212350, 1/2)
- AGRN: congenital myasthenic syndrome 8 (OMIM:615120, occasional)
- AGT: renal tubular dysgenesis of genetic origin (OMIM:267430)
- AGTR1: renal tubular dysgenesis of genetic origin (OMIM:267430)
- AIFM1: Severe X-linked mitochondrial encephalomyopathy (ORPHA:238329, frequent)
- ALAD: Porphyria due to ALA dehydratase deficiency (ORPHA:100924, occasional)
- ALG8: Isolated polycystic liver disease (ORPHA:2924, occasional)
- ASAH1: Farber disease (ORPHA:333, occasional); Farber lipogranulomatosis (OMIM:228000)
- ASNS: congenital microcephaly - severe encephalopathy - progressive cerebral atrophy syndrome (OMIM:615574)
- B3GALT6 (beta-1,3-galactosyltransferase 6): B3GALT6-related spondylodysplastic Ehlers-Danlos syndrome (ORPHA:536467, occasional); Ehlers-Danlos syndrome, spondylodysplastic type, 2 (OMIM:615349, 2/10)
- BAG3: myofibrillar myopathy 6 (OMIM:612954, 3/3)
- BDNF: Congenital central hypoventilation syndrome (ORPHA:661, very frequent)
- BIN1: Autosomal recessive centronuclear myopathy (ORPHA:169186, frequent)
- BMPER: diaphanospondylodysostosis (OMIM:608022)
- BOLA3: multiple mitochondrial dysfunctions syndrome 2 (OMIM:614299)
- CAPNS1: primary pulmonary hypertension 6 (OMIM:620777, 3/4)
- CCBE1 (collagen and calcium binding EGF domains 1): Hennekam syndrome (ORPHA:2136, occasional)
- CD4: Whipple disease (ORPHA:3452, occasional)
- CEP120: Jeune syndrome (ORPHA:474, frequent); short-rib thoracic dysplasia 13 with or without polydactyly (OMIM:616300)
- CFL2 (cofilin 2): Typical nemaline myopathy (ORPHA:171436, frequent)
- CHD6: Hallermann-Streiff syndrome (ORPHA:2108, occasional)
- CHD7: CHARGE syndrome (ORPHA:138, occasional)
- CHRNB1: congenital myasthenic syndrome 2C (OMIM:616314, 3/3)
- CHRND: congenital myasthenic syndrome 3B (OMIM:616322, 1/1); congenital myasthenic syndrome 3A (OMIM:616321, 1/1); congenital myasthenic syndrome 3C (OMIM:616323, 1/1)
- CHRNE: congenital myasthenic syndrome 4B (OMIM:616324)
- CISD2: Wolfram syndrome (ORPHA:3463, occasional)
- CLCF1: Crisponi syndrome (ORPHA:1545, very frequent)
- CLCN6 (Cl-/H+ antiporter 6): neuronal ceroid lipofuscinosis 15 (OMIM:619173, 3/3)
- CLXN: ciliary dyskinesia, primary, 53 (OMIM:620642, 2/3)
- CNTNAP1: congenital hypomyelinating neuropathy 3 (OMIM:618186)
- COG7: COG7-congenital disorder of glycosylation (OMIM:608779)
- COL11A1: Fibrochondrogenesis (ORPHA:2021, frequent)
- COL11A2: Fibrochondrogenesis (ORPHA:2021, frequent)
- COL13A1: congenital myasthenic syndrome 19 (OMIM:616720, 2/3); Synaptic congenital myasthenic syndrome (ORPHA:98915, frequent)
- COL1A1: osteogenesis imperfecta type 2 (OMIM:166210); Caffey disease (ORPHA:1310, occasional)
- COL1A2: osteogenesis imperfecta type 2 (OMIM:166210)
- COL6A1: Ullrich congenital muscular dystrophy 1A (OMIM:254090)
- COLQ: Synaptic congenital myasthenic syndrome (ORPHA:98915, frequent); congenital myasthenic syndrome 5 (OMIM:603034)
- COQ4: neonatal encephalomyopathy-cardiomyopathy-respiratory distress syndrome (OMIM:616276, 4/4)
- COQ9: encephalopathy-hypertrophic cardiomyopathy-renal tubular disease syndrome (OMIM:614654)
- CPOX (coproporphyrinogen oxidase): Hereditary coproporphyria (ORPHA:79273, occasional)
- CPS1: Carbamoyl-phosphate synthetase 1 deficiency (ORPHA:147, very frequent)
- CPT2: carnitine palmitoyl transferase II deficiency, neonatal form (OMIM:608836)
- CRLF1: Crisponi syndrome (ORPHA:1545, very frequent)
- CRYAB: fatal infantile hypertonic myofibrillar myopathy (OMIM:613869, 8/8)
- CSF2RB: surfactant metabolism dysfunction, pulmonary, 5 (OMIM:614370)
- CTLA4: Granulomatosis with polyangiitis (ORPHA:900, frequent)
- CTSD: neuronal ceroid lipofuscinosis 10 (OMIM:610127)
- CYP27A1: cerebrotendinous xanthomatosis (OMIM:213700)
- DCTN1 (dynactin subunit 1): Perry syndrome (OMIM:168605)
- DHRSX: congenital disorder of glycosylation, type 1DD (OMIM:301133, 1/4)
- DLL3: Autosomal recessive spondylocostal dysostosis (ORPHA:2311, very frequent)
- DMD: Duchenne muscular dystrophy (ORPHA:98896, very frequent)
- DNM2: fetal akinesia-cerebral and retinal hemorrhage syndrome (OMIM:615368, 3/3)
- DNMT3B: Facioscapulohumeral dystrophy (ORPHA:269, occasional)
- DOK7: Fetal akinesia deformation sequence (ORPHA:994, very frequent)
- DPAGT1: DPAGT1-congenital disorder of glycosylation (OMIM:608093, occasional)
- DUX4: Facioscapulohumeral dystrophy (ORPHA:269, occasional)
- DUX4L1: Facioscapulohumeral dystrophy (ORPHA:269, occasional)
- DYNC2H1: Short rib-polydactyly syndrome, Verma-Naumoff type (ORPHA:93271, very frequent); Jeune syndrome (ORPHA:474, frequent)
- DYNC2I1: Short rib-polydactyly syndrome, Verma-Naumoff type (ORPHA:93271, very frequent); Jeune syndrome (ORPHA:474, frequent)
- DYNC2I2: Short rib-polydactyly syndrome, Verma-Naumoff type (ORPHA:93271, very frequent); Jeune syndrome (ORPHA:474, frequent); short-rib thoracic dysplasia 11 with or without polydactyly (OMIM:615633)
- DYNC2LI1: Jeune syndrome (ORPHA:474, frequent)
- EDN3: Congenital central hypoventilation syndrome (ORPHA:661, very frequent)
- EFEMP2: Autosomal recessive cutis laxa type 1 (ORPHA:90349, frequent)
- EGR2: Charcot-Marie-Tooth disease type 4E (OMIM:605253)
- EPG5: neurodevelopmental disorder with parkinsonism or other movement abnormalities (OMIM:621506, 7/7)
- ESAM: neurodevelopmental disorder with intracranial hemorrhage, seizures, and spasticity (OMIM:620371, 2/2)
- EXOSC3: pontocerebellar hypoplasia type 1B (OMIM:614678)
- EXOSC8: pontocerebellar hypoplasia, type 1C (OMIM:616081, 11/11)
- EXOSC9: pontocerebellar hypoplasia, type 1D (OMIM:618065)
- FARSB: Rajab interstitial lung disease with brain calcifications 1 (OMIM:613658, 1/1)
- FAT4: Hennekam syndrome (ORPHA:2136, occasional)
- FBLN5: Autosomal recessive cutis laxa type 1 (ORPHA:90349, frequent)
- FBN1: geleophysic dysplasia 2 (OMIM:614185, 5/19); Geleophysic dysplasia (ORPHA:2623, occasional)
- FCSK: congenital disorder of glycosylation with defective fucosylation 2 (OMIM:618324, 1/2)
- FDXR: multiple mitochondrial dysfunctions syndrome 9B (OMIM:620887, 2/2)
- FGF4: Short-Rib Thoracic Dysplasia 22 without Polydactyly (OMIM:621260, 1/1)
- FGFR1 (fibroblast growth factor receptor 1): Hartsfield syndrome (ORPHA:2117, very frequent)
- FGFR2: Apert syndrome (ORPHA:87, occasional); Crouzon syndrome (ORPHA:207, occasional)
- FGFR3: Thanatophoric dysplasia type 2 (ORPHA:93274, very frequent); Crouzon syndrome-acanthosis nigricans syndrome (ORPHA:93262, occasional); Thanatophoric dysplasia type 1 (ORPHA:1860, very frequent); 1 more
- FHL1: X-linked myopathy with postural muscle atrophy (OMIM:300696, 2/7)
- FKBP10: Bruck syndrome (ORPHA:2771, frequent)
- FKRP: Congenital muscular dystrophy with intellectual disability (ORPHA:370968, occasional); muscular dystrophy-dystroglycanopathy (congenital with brain and eye anomalies), type A5 (OMIM:613153)
- FKTN: muscular dystrophy-dystroglycanopathy (congenital with brain and eye anomalies), type A, 4 (OMIM:253800)
- FLAD1: myopathy with abnormal lipid metabolism (OMIM:255100, 1/1)
- FLNA: Melnick-Needles syndrome (ORPHA:2484, occasional); otopalatodigital syndrome type 2 (OMIM:304120)
- FLNB: Atelosteogenesis type III (ORPHA:56305, frequent); Larsen syndrome (ORPHA:503, occasional)
- FLNC: Muscle filaminopathy (ORPHA:171445, frequent); myofibrillar myopathy 5 (OMIM:609524)
- FOXI1: Pendred syndrome (ORPHA:705, occasional)
- FOXRED1: Isolated complex I deficiency (ORPHA:2609, very frequent); mitochondrial complex I deficiency, nuclear type 19 (OMIM:618241)
- FRG1: Facioscapulohumeral dystrophy (ORPHA:269, occasional)
- G6PC3: autosomal recessive severe congenital neutropenia due to G6PC3 deficiency (OMIM:612541)
- GAA: Glycogen storage disease due to acid maltase deficiency, infantile onset (ORPHA:308552, frequent); glycogen storage disease II (OMIM:232300)
- GARS1: spinal muscular atrophy, infantile, James type (OMIM:619042, 1/1)
- GDNF: Congenital central hypoventilation syndrome (ORPHA:661, very frequent)
- GGPS1: muscular dystrophy, congenital hearing loss, and ovarian insufficiency syndrome (OMIM:619518, 8/10)
- GLA (galactosidase alpha): Fabry disease (ORPHA:324, occasional)
- GLDN: Fetal akinesia deformation sequence (ORPHA:994, very frequent)
- GLI3: Pallister-Hall syndrome (ORPHA:672, very rare)
- GLS: developmental and epileptic encephalopathy, 71 (OMIM:618328, 4/4)
- GMPPA: Triple A syndrome (ORPHA:869, occasional)
- GMPPB: autosomal recessive limb-girdle muscular dystrophy type 2T (OMIM:615352, 1/3); Congenital muscular dystrophy with intellectual disability (ORPHA:370968, occasional); GMPPB-related limb-girdle muscular dystrophy R19 (ORPHA:363623, occasional)
- GPX4 (glutathione peroxidase 4): Spondylometaphyseal dysplasia, Sedaghatian type (ORPHA:93317, frequent)
- HADHA (hydroxyacyl-CoA dehydrogenase trifunctional multienzyme complex subunit alpha): Mitochondrial trifunctional protein deficiency (ORPHA:746, occasional); mitochondrial trifunctional protein deficiency 1 (OMIM:609015)
- HADHB: Mitochondrial trifunctional protein deficiency (ORPHA:746, occasional)
- HES7: Autosomal recessive spondylocostal dysostosis (ORPHA:2311, very frequent)
- HIBCH: Neurodegeneration due to 3-hydroxyisobutyryl-CoA hydrolase deficiency (ORPHA:88639, occasional)
- HLA-B: Reactive arthritis (ORPHA:29207, occasional)
- HLA-DPA1 (major histocompatibility complex, class II, DP alpha 1): Granulomatosis with polyangiitis (ORPHA:900, frequent)
- HLA-DPB1: Granulomatosis with polyangiitis (ORPHA:900, frequent); Chronic beryllium disease (ORPHA:133, frequent)
- HMBS: Acute intermittent porphyria (ORPHA:79276, occasional)
- HMGCR: muscular dystrophy, limb-girdle, autosomal recessive 28 (OMIM:620375, 2/5)
- HNRNPA2B1: oculopharyngeal muscular dystrophy 2 (OMIM:620460, 9/9)
- HRAS: Costello syndrome (OMIM:218040)
- HSPB8: myopathy, myofibrillar, 13, with rimmed vacuoles (OMIM:621078, 3/5)
- HSPG2: Dyssegmental dysplasia, Silverman-Handmaker type (ORPHA:1865, occasional); Silverman-Handmaker type dyssegmental dysplasia (OMIM:224410, 1/2); Schwartz-Jampel syndrome (ORPHA:800, occasional)
- IBA57: multiple mitochondrial dysfunctions syndrome 3 (OMIM:615330)
- IFT140 (intraflagellar transport 140): Jeune syndrome (ORPHA:474, frequent)
- IFT172 (intraflagellar transport 172): Jeune syndrome (ORPHA:474, frequent)
- IFT80 (intraflagellar transport 80): Short rib-polydactyly syndrome, Verma-Naumoff type (ORPHA:93271, very frequent); Jeune syndrome (ORPHA:474, frequent)
- INPP5K: muscular dystrophy, congenital, with cataracts and impaired intellectual development (OMIM:617404, occasional)
- INPPL1: opsismodysplasia (OMIM:258480, 8/8); Opsismodysplasia (ORPHA:2746, very frequent)
- INVS: nephronophthisis 2 (OMIM:602088)
- IRF4: Whipple disease (ORPHA:3452, occasional)
- JAK2: Polycythemia vera (ORPHA:729, frequent)
- JKAMP: neurodevelopmental disorder with seizures and impaired intellectual and language development (OMIM:621533, 1/1)
- JPH1: congenital myopathy 25 (OMIM:620964, 1/1)
- KCNJ10: Pendred syndrome (ORPHA:705, occasional)
- KCNJ6: Keppen-Lubinsky syndrome (ORPHA:435628, frequent); Keppen-Lubinsky syndrome (OMIM:614098, 1/3)
- KIAA0753: Jeune syndrome (ORPHA:474, frequent)
- KIF21A: Fetal akinesia deformation sequence (ORPHA:994, very frequent)
- KLHL41: Typical nemaline myopathy (ORPHA:171436, frequent); nemaline myopathy 9 (OMIM:615731, occasional)
- LAMA2: Laminin subunit alpha 2-related congenital muscular dystrophy (ORPHA:258, very rare)
- LAMB2: Synaptic congenital myasthenic syndrome (ORPHA:98915, frequent)
- LARGE1: Congenital muscular dystrophy with intellectual disability (ORPHA:370968, occasional)
- LARS2: hydrops-lactic acidosis-sideroblastic anemia-multisystemic failure syndrome (OMIM:617021)
- LBR: Reynolds syndrome (ORPHA:779, occasional)
- LBX1: Congenital central hypoventilation syndrome (ORPHA:661, very frequent)
- LFNG (LFNG O-fucosylpeptide 3-beta-N-acetylglucosaminyltransferase): Autosomal recessive spondylocostal dysostosis (ORPHA:2311, very frequent)
- LIAS: lipoic acid synthetase deficiency (OMIM:614462, 1/1)
- LIFR: Stüve-Wiedemann syndrome 1 (OMIM:601559, 6/6)
- LIPT2: encephalopathy, neonatal severe, with lactic acidosis and brain abnormalities (OMIM:617668, 1/3)
- LMNA (lamin A/C): Congenital muscular dystrophy due to LMNA mutation (ORPHA:157973, frequent)
- LMOD3: Typical nemaline myopathy (ORPHA:171436, frequent)
- LRP5: Isolated polycystic liver disease (ORPHA:2924, occasional)
- LTBP1: Autosomal recessive cutis laxa type 1 (ORPHA:90349, frequent)
- LTBP3: Geleophysic dysplasia (ORPHA:2623, occasional)
- LTBP4: Duchenne muscular dystrophy (ORPHA:98896, very frequent)
- MAGEL2: Fetal akinesia deformation sequence (ORPHA:994, very frequent)
- MAMLD1: X-linked myotubular myopathy-abnormal genitalia syndrome (ORPHA:456328, frequent)
- MAP2K1: Langerhans cell histiocytosis (ORPHA:389, very rare)
- MARS1: severe early-onset pulmonary alveolar proteinosis due to MARS deficiency (OMIM:615486)
- MCCC1: 3-methylcrotonyl-CoA carboxylase deficiency (ORPHA:6, occasional)
- MCCC2: 3-methylcrotonyl-CoA carboxylase deficiency (ORPHA:6, occasional)
- MCIDAS: ciliary dyskinesia, primary, 42 (OMIM:618695, 2/9)
- MCM4: primary immunodeficiency with natural-killer cell deficiency and adrenal insufficiency (OMIM:609981, occasional)
- MECP2: severe neonatal-onset encephalopathy with microcephaly (OMIM:300673); MECP2-related severe neonatal encephalopathy (ORPHA:209370, very frequent)
- MEGF10: MEGF10-related myopathy (OMIM:614399)
- MESP2: Autosomal recessive spondylocostal dysostosis (ORPHA:2311, very frequent)
- MGME1: mitochondrial DNA depletion syndrome 11 (OMIM:615084, 2/6)
- MICOS13: combined oxidative phosphorylation deficiency 37 (OMIM:618329, 1/1)
- MOCS3: Molybdenum cofactor deficiency, type B2 (OMIM:621373, 1/1)
- MRPS14: combined oxidative phosphorylation deficiency 38 (OMIM:618378, 1/1)
- MT-ND1 (mitochondrially encoded NADH dehydrogenase 1): Isolated complex I deficiency (ORPHA:2609, very frequent)
- MT-ND2: Isolated complex I deficiency (ORPHA:2609, very frequent)
- MT-ND3: Isolated complex I deficiency (ORPHA:2609, very frequent)
- MT-TL1: Hypertrophic cardiomyopathy with kidney anomalies due to mitochondrial DNA mutation (ORPHA:324525, frequent)
- MTM1: X-linked myotubular myopathy-abnormal genitalia syndrome (ORPHA:456328, frequent)
- MUSK: congenital myasthenic syndrome 9 (OMIM:616325, 3/7); Fetal akinesia deformation sequence (ORPHA:994, very frequent)
- MYBPC1: lethal congenital contracture syndrome 4 (OMIM:614915)
- MYD88: Waldenström macroglobulinemia (ORPHA:33226, frequent)
- MYH7: Ebstein malformation of the tricuspid valve (ORPHA:1880, very frequent); myopathy, myosin storage, autosomal recessive (OMIM:255160)
- MYMK: Carey-Fineman-Ziter syndrome 1 (OMIM:254940)
- MYO1H: Congenital central hypoventilation syndrome (ORPHA:661, very frequent)
- MYO9A: myasthenic syndrome, congenital, 24, presynaptic (OMIM:618198)
- MYOD1: Fetal akinesia deformation sequence (ORPHA:994, very frequent); myopathy, congenital, with diaphragmatic defects, respiratory insufficiency, and dysmorphic facies (OMIM:618975, 1/1)
- MYOT: Distal myotilinopathy (ORPHA:98911, occasional)
- NALCN (sodium leak channel, non-selective): Congenital limbs-face contractures-hypotonia-developmental delay syndrome (ORPHA:562528, occasional); congenital contractures of the limbs and face, hypotonia, and developmental delay (OMIM:616266, 7/10)
- NDUFA1 (NADH:ubiquinone oxidoreductase subunit A1): Isolated complex I deficiency (ORPHA:2609, very frequent)
- NDUFA10: mitochondrial complex I deficiency, nuclear type 22 (OMIM:618243, 1/1)
- NDUFA11: Isolated complex I deficiency (ORPHA:2609, very frequent)
- NDUFA6: Isolated complex I deficiency (ORPHA:2609, very frequent); mitochondrial complex I deficiency, nuclear type 33 (OMIM:618253)
- NDUFA9: Isolated complex I deficiency (ORPHA:2609, very frequent); mitochondrial complex I deficiency, nuclear type 26 (OMIM:618247, 1/1)
- NDUFAF1: Isolated complex I deficiency (ORPHA:2609, very frequent)
- NDUFAF2: Isolated complex I deficiency (ORPHA:2609, very frequent)
- NDUFAF3: Isolated complex I deficiency (ORPHA:2609, very frequent)
- NDUFAF4: Isolated complex I deficiency (ORPHA:2609, very frequent)
- NDUFAF5: Isolated complex I deficiency (ORPHA:2609, very frequent)
- NDUFAF8: Isolated complex I deficiency (ORPHA:2609, very frequent)
- NDUFB10: Isolated complex I deficiency (ORPHA:2609, very frequent)
- NDUFB11: Isolated complex I deficiency (ORPHA:2609, very frequent)
- NDUFB3: Isolated complex I deficiency (ORPHA:2609, very frequent)
- NDUFB9: Isolated complex I deficiency (ORPHA:2609, very frequent)
- NDUFS1: Isolated complex I deficiency (ORPHA:2609, very frequent); mitochondrial complex I deficiency, nuclear type 5 (OMIM:618226)
- NDUFS2: Isolated complex I deficiency (ORPHA:2609, very frequent); mitochondrial complex I deficiency, nuclear type 6 (OMIM:618228)
- NDUFS3: Isolated complex I deficiency (ORPHA:2609, very frequent); mitochondrial complex I deficiency, nuclear type 8 (OMIM:618230)
- NDUFS4 (NADH:ubiquinone oxidoreductase subunit S4): Isolated complex I deficiency (ORPHA:2609, very frequent); mitochondrial complex I deficiency, nuclear type 1 (OMIM:252010)
- NDUFS6: Isolated complex I deficiency (ORPHA:2609, very frequent)
- NDUFS7: Isolated complex I deficiency (ORPHA:2609, very frequent); mitochondrial complex I deficiency, nuclear type 3 (OMIM:618224)
- NDUFS8 (NADH:ubiquinone oxidoreductase core subunit S8): Isolated complex I deficiency (ORPHA:2609, very frequent); mitochondrial complex I deficiency, nuclear type 2 (OMIM:618222)
- NDUFV1: Isolated complex I deficiency (ORPHA:2609, very frequent)
- NDUFV2: Isolated complex I deficiency (ORPHA:2609, very frequent)
- NEB: Typical nemaline myopathy (ORPHA:171436, frequent)
- NEK1: amyotrophic lateral sclerosis, susceptibility to, 24 (OMIM:617892, 2/3)
- NFASC: neurodevelopmental disorder with central and peripheral motor dysfunction (OMIM:618356)
- NFU1: multiple mitochondrial dysfunctions syndrome 1 (OMIM:605711, 4/4)
- NPC2: Niemann-Pick disease, type C2 (OMIM:607625, 7/8)
- NRAS: Langerhans cell histiocytosis (ORPHA:389, very rare)
- NUBPL: Isolated complex I deficiency (ORPHA:2609, very frequent)
- NUP88: Fetal akinesia deformation sequence (ORPHA:994, very frequent)
- OAS1: pulmonary alveolar proteinosis with hypogammaglobulinemia (OMIM:618042, 5/5)
- OCRL: Oculocerebrorenal syndrome of Lowe (ORPHA:534, occasional)
- ODAD3 (outer dynein arm docking complex subunit 3): primary ciliary dyskinesia 30 (OMIM:616037, 4/5)
- PAX7: myopathy, congenital, progressive, with scoliosis (OMIM:618578, 1/5)
- PBX1: congenital anomalies of kidney and urinary tract syndrome with or without hearing loss, abnormal ears, or developmental delay (OMIM:617641, very rare)
- PEX1: Zellweger syndrome (ORPHA:912, very frequent)
- PEX10: Zellweger syndrome (ORPHA:912, very frequent)
- PEX11B: Zellweger syndrome (ORPHA:912, very frequent)
- PEX12: Zellweger syndrome (ORPHA:912, very frequent)
- PEX13: Zellweger syndrome (ORPHA:912, very frequent)
- PEX14: Zellweger syndrome (ORPHA:912, very frequent)
- PEX16: Zellweger syndrome (ORPHA:912, very frequent)
- PEX19: Zellweger syndrome (ORPHA:912, very frequent)
- PEX2: Zellweger syndrome (ORPHA:912, very frequent)
- PEX26: Zellweger syndrome (ORPHA:912, very frequent)
- PEX3: Zellweger syndrome (ORPHA:912, very frequent)
- PEX5: Zellweger syndrome (ORPHA:912, very frequent)
- PEX6: Zellweger syndrome (ORPHA:912, very frequent)
- PEX7: rhizomelic chondrodysplasia punctata type 1 (OMIM:215100); Adult Refsum disease (ORPHA:773, occasional)
- PHOX2B: Congenital central hypoventilation syndrome (ORPHA:661, very frequent)
- PHYH: Adult Refsum disease (ORPHA:773, occasional)
- PIEZO2: arthrogryposis, distal, with impaired proprioception and touch (OMIM:617146, 6/6)
- PIK3CA: Capillary-lymphatic-venous malformation with segmental distribution (ORPHA:90308, occasional)
- PIP5K1C: lethal congenital contracture syndrome 3 (OMIM:611369)
- PLAA: PLAA-associated neurodevelopmental disorder (ORPHA:521426, frequent); neurodevelopmental disorder with progressive microcephaly, spasticity, and brain anomalies (OMIM:617527)
- PLOD1: Ehlers-Danlos syndrome, kyphoscoliotic type 1 (OMIM:225400)
- PLOD2: Bruck syndrome (ORPHA:2771, frequent)
- PLPBP: epilepsy, early-onset, vitamin B6-dependent (OMIM:617290, 3/7)
- PMP22 (peripheral myelin protein 22): Hereditary neuropathy with liability to pressure palsies (ORPHA:640, occasional)
- POGLUT1: autosomal recessive limb-girdle muscular dystrophy type 2R1 (OMIM:617232)
- POLG: sensory ataxic neuropathy, dysarthria, and ophthalmoparesis (OMIM:607459, 2/7); Autosomal dominant progressive external ophthalmoplegia (ORPHA:254892, occasional)
- POLG2: Autosomal dominant progressive external ophthalmoplegia (ORPHA:254892, occasional)
- POLR1B (RNA polymerase I subunit B): Treacher-Collins syndrome (ORPHA:861, occasional)
- POLR1C: Treacher-Collins syndrome (ORPHA:861, occasional)
- POLR1D: Treacher-Collins syndrome (ORPHA:861, occasional)
- POMT1: Congenital muscular dystrophy with intellectual disability (ORPHA:370968, occasional)
- POMT2: Congenital muscular dystrophy with intellectual disability (ORPHA:370968, occasional); muscular dystrophy-dystroglycanopathy (congenital with impaired intellectual development), type B, 2 (OMIM:613156)
- PRDM13: pontocerebellar hypoplasia, IIA 17 (OMIM:619909, 5/8)
- PRIM1 (DNA primase subunit 1): primordial dwarfism-immunodeficiency-lipodystrophy syndrome (OMIM:620005, 1/5)
- PRKCSH: Isolated polycystic liver disease (ORPHA:2924, occasional)
- PRTN3: Granulomatosis with polyangiitis (ORPHA:900, frequent)
- PRUNE1: PRUNE1-related neurological syndrome (ORPHA:544469, frequent)
- PSAP: Encephalopathy due to prosaposin deficiency (ORPHA:139406, very frequent); Krabbe disease due to saposin A deficiency (OMIM:611722, 1/1)
- PTPN22: Granulomatosis with polyangiitis (ORPHA:900, frequent)
- PURA: PURA-related severe neonatal hypotonia-seizures-encephalopathy syndrome due to a point mutation (OMIM:616158, 10/10)
- RAPSN: congenital myasthenic syndrome 11 (OMIM:616326); Fetal akinesia deformation sequence (ORPHA:994, very frequent); fetal akinesia deformation sequence 2 (OMIM:618388, 2/2)
- REN: renal tubular dysgenesis of genetic origin (OMIM:267430)
- RFT1: RFT1-congenital disorder of glycosylation (OMIM:612015, 2/3)
- RIPPLY2: Autosomal recessive spondylocostal dysostosis (ORPHA:2311, very frequent)
- RMRP: Cartilage-hair hypoplasia (ORPHA:175, very frequent)
- RNASEH1 (ribonuclease H1): progressive external ophthalmoplegia with mitochondrial DNA deletions, autosomal recessive 2 (OMIM:616479, occasional)
- RNASEH2A: Aicardi-Goutieres syndrome 4 (OMIM:610333)
- RNH1: encephalitis, acute, infection-induced, susceptibility to, 12 (OMIM:620461, 1/2)
- RNU4ATAC: microcephalic osteodysplastic primordial dwarfism type I (OMIM:210710, 1/10)
- RRM2B: Autosomal dominant progressive external ophthalmoplegia (ORPHA:254892, occasional)
- RYR1 (ryanodine receptor 1): congenital multicore myopathy with external ophthalmoplegia (OMIM:255320, 1/1); Autosomal recessive centronuclear myopathy (ORPHA:169186, frequent)
- SARS2: hyperuricemia-pulmonary hypertension-renal failure-alkalosis syndrome (OMIM:613845, 2/3)
- SBF2: Charcot-Marie-Tooth disease type 4B2 (ORPHA:99956, occasional)
- SCN4A: Hyperkalemic periodic paralysis (ORPHA:682, occasional); congenital myopathy 22A, classic (OMIM:620351, 1/1)
- SEC63: Isolated polycystic liver disease (ORPHA:2924, occasional)
- SEL1L: neurodevelopmental disorder with hypotonia, poor growth, dysmorphic facies, and agammaglobulinemia (OMIM:621068, 2/2)
- SELENON: Rigid spine syndrome (ORPHA:97244, very frequent)
- SEMA3E (semaphorin 3E): CHARGE syndrome (ORPHA:138, occasional)
- SEPTIN9: Neuralgic amyotrophy (ORPHA:2901, occasional)
- SF3B4: Nager syndrome (ORPHA:245, frequent)
- SFTPC: surfactant metabolism dysfunction, pulmonary, 2 (OMIM:610913, 1/1)
- SH3TC2: Charcot-Marie-Tooth disease type 4C (ORPHA:99949, occasional)
- SLC18A3 (solute carrier family 18 member A3): congenital myasthenic syndrome 21 (OMIM:617239, 1/2); Fetal akinesia deformation sequence (ORPHA:994, very frequent)
- SLC19A3: Infantile spasms-psychomotor retardation-progressive brain atrophy-basal ganglia disease syndrome (ORPHA:263410, occasional)
- SLC25A1: D,L-2-hydroxyglutaric aciduria (OMIM:615182)
- SLC25A20: Carnitine-acylcarnitine translocase deficiency (ORPHA:159, very frequent)
- SLC25A24: Fontaine progeroid syndrome (OMIM:612289)
- SLC25A3: cardiomyopathy-hypotonia-lactic acidosis syndrome (OMIM:610773)
- SLC25A4: Autosomal dominant progressive external ophthalmoplegia (ORPHA:254892, occasional)
- SLC26A2: achondrogenesis type IB (OMIM:600972); Diastrophic dysplasia (ORPHA:628, occasional); atelosteogenesis type II (OMIM:256050)
- SLC26A4: Pendred syndrome (ORPHA:705, occasional)
- SLC34A2: Pulmonary alveolar microlithiasis (ORPHA:60025, occasional)
- SLC52A2: Brown-Vialetto-van Laere syndrome 2 (OMIM:614707)
- SLC52A3: Brown-Vialetto-van Laere syndrome 1 (OMIM:211530)
- SLC7A7: Lysinuric protein intolerance (ORPHA:470, frequent); lysinuric protein intolerance (OMIM:222700, 1/4)
- SMAD4: Myhre syndrome (OMIM:139210, occasional)
- SMCHD1: Facioscapulohumeral dystrophy (ORPHA:269, occasional)
- SMN1: spinal muscular atrophy, type 1 (OMIM:253300)
- SNUPN: muscular dystrophy, limb-girdle, autosomal recessive 29 (OMIM:620793, 11/18)
- SOX9: Campomelic dysplasia (ORPHA:140, very frequent)
- SPEG: myopathy, centronuclear, 5 (OMIM:615959); Autosomal recessive centronuclear myopathy (ORPHA:169186, frequent)
- SPTLC1: amyotrophic lateral sclerosis 27, juvenile (OMIM:620285, 4/11)
- STAC3: Native American myopathy (ORPHA:168572, frequent)
- STAT2: pseudo-TORCH syndrome 3 (OMIM:618886, 1/1)
- STIM1: myopathy, tubular aggregate, 1 (OMIM:160565, occasional)
- STRA6: microphthalmia, syndromic 9 (OMIM:601186, 1/3)
- SUCLG1: mitochondrial DNA depletion syndrome 9 (OMIM:245400)
- SYNE2: Emery-Dreifuss muscular dystrophy 5, autosomal dominant (OMIM:612999, 1/1)
- TBCD: early-onset progressive diffuse brain atrophy-microcephaly-muscle weakness-optic atrophy syndrome (OMIM:617193, 6/15)
- TBCK: hypotonia, infantile, with psychomotor retardation and characteristic facies 3 (OMIM:616900, 10/15); TBCK-related encephalopathy-severe hypotonia-craniofacial dysmorphism syndrome (ORPHA:488632, frequent)
- TBX6: Autosomal recessive spondylocostal dysostosis (ORPHA:2311, very frequent)
- TCOF1: Treacher-Collins syndrome (ORPHA:861, occasional)
- TIMMDC1: Isolated complex I deficiency (ORPHA:2609, very frequent)
- TMEM126B: Isolated complex I deficiency (ORPHA:2609, very frequent)
- TMEM231: Joubert syndrome 20 (OMIM:614970, 3/3)
- TMEM70: mitochondrial complex V (ATP synthase) deficiency, nuclear type 2 (OMIM:614052)
- TNNT1: nemaline myopathy 5C, autosomal dominant (OMIM:620389, 1/2); nemaline myopathy 5 (OMIM:605355)
- TPI1: triosephosphate isomerase deficiency (OMIM:615512, 1/2)
- TPM2: Typical nemaline myopathy (ORPHA:171436, frequent)
- TPM3: congenital myopathy 4A, autosomal dominant (OMIM:255310); congenital myopathy 4B, autosomal recessive (OMIM:609284)
- TRAPPC11: Triple A syndrome (ORPHA:869, occasional)
- TRIM2: Charcot-Marie-Tooth disease type 2R (OMIM:615490)
- TRPV4: scapuloperoneal spinal muscular atrophy, autosomal dominant (OMIM:181405); metatropic dysplasia (OMIM:156530, 1/2)
- TSFM: fatal mitochondrial disease due to combined oxidative phosphorylation defect type 3 (OMIM:610505)
- TTC21B: Jeune syndrome (ORPHA:474, frequent)
- TTN: Autosomal recessive centronuclear myopathy (ORPHA:169186, frequent)
- TUBA1A: Fetal akinesia deformation sequence (ORPHA:994, very frequent)
- TWNK: sensory ataxic neuropathy, dysarthria, and ophthalmoparesis (OMIM:607459, 2/7); Autosomal dominant progressive external ophthalmoplegia (ORPHA:254892, occasional)
- UBA1: Infantile-onset X-linked spinal muscular atrophy (ORPHA:1145, frequent); infantile-onset X-linked spinal muscular atrophy (OMIM:301830)
- UFM1: leukodystrophy, hypomyelinating, 14 (OMIM:617899)
- USP18: pseudo-TORCH syndrome 2 (OMIM:617397, 4/4)
- VARS2: combined oxidative phosphorylation defect type 20 (OMIM:615917, 1/1)
- VMA21: X-linked myopathy with excessive autophagy (OMIM:310440, occasional)
- VRK1: pontocerebellar hypoplasia type 1A (OMIM:607596)
- WDR19: Jeune syndrome (ORPHA:474, frequent)
- WDR35: Short rib-polydactyly syndrome, Verma-Naumoff type (ORPHA:93271, very frequent)
- WFS1: Wolfram syndrome (ORPHA:3463, occasional); Wolfram-like syndrome (ORPHA:411590, occasional)
- ZNF148: global developmental delay, absent or hypoplastic corpus callosum, and dysmorphic facies (OMIM:617260, 3/4)
